Organism: Rattus norvegicus
Source: Rat Genome Database disease ontology annotations
Evidence codes: ISO sequence orthology

Genes annotated directly (1):
- Ahr (aryl hydrocarbon receptor): ISO from CTD PMID:19755661

Disease: Ureteral Neoplasms
Cancer or tumors of the URETER which may cause obstruction leading to hydroureter, HYDRONEPHROSIS, and PYELONEPHRITIS. HEMATURIA is a common symptom.
Identifier: DOID:9003753
Synonyms: Neoplasms of Ureter; Ureteral Neoplasm; Ureter Neoplasm; Ureter Neoplasms
Parent terms: is a ureteral disease; is a Urologic Neoplasms
